Set: BT-16
Species: Homo sapiens
Database: Enrichr library DepMap WG CRISPR Screens Broad CellLines 2019
Set type: genes whose CRISPR knockout reduces the fitness of a cancer cell line
Resource: https://depmap.org/

Genes (407):
TAPT1, BCAM, VPS52, NDUFS3, SGSM1, LIMS1, NFE2L2, CNOT6L, CHP1, USH1G, HCRTR1, FBXW12, VPS8, WDR83, CDC25A, ANKRD11, FSIP2, DMKN, LCN6, UPF3A, PDXP, FOXK1, RAC3, SLX9, CEBPB,
DSPP, KRTAP19-3, FSAF1, PEX1, NWD1, AOC3, H4C3, C16orf86, BOLA2, NFATC2IP, CEACAM16, C19orf67, CCP110, SCAF8, NXT1, SLAMF9, SIVA1, SOX2, SLC33A1, ARF1, RAB14, SYNE4, TWF2, GLI1, VPS45,
OBP2A, CEP97, NPIPA5, FANCI, DPH2, NUMB, DERL2, H4C12, FDX1, HSD11B2, IFNA13, LIPM, SCPEP1, LMBRD1, VCL, PLCB3, CYB5R4, GPI, TMEM240, SCYL1, CHCHD3, KRT9, RHBDF1, EAF1, CDCA3,
FAM161B, TEAD3, CD2BP2, LIN7A, KMT2D, STOML2, FGF10, ZBTB7A, SLC6A17, CIAO2A, TENT5B, ARF6, CYB5B, TMEM242, HROB, NIF3L1, MRPL51, PCMT1, FOCAD, SERINC4, TRUB2, LCMT1, HRAS, SUCO, ILK,
SPNS1, RCE1, TIPRL, GET4, CHST2, CPAMD8, ACTG1, ZNF780B, TBX2, WASHC2C, TNFRSF8, SEPHS1, JAK3, CCND3, SSB, RBM33, DYNLT1, PCNT, ZDHHC20, SEMA4C, RNASEH1, SMARCA4, ARMC5, SLC25A22, CDC25B,
COP1, ERBB2, CRIPT, FOSL2, MTFP1, SOS1, FIBP, BORCS5, PUM1, TESK1, PDK2, C8orf33, RNF139, B3GNT3, PGLS, DDA1, ESCO2, SLC9D1, OVCA2, CADM1, GADD45GIP1, PEF1, GOLGB1, ATP5MC1, SLC16A11,
FAAP24, ERBB4, PSME3, MINDY2, TVP23C, C3orf38, CRYAA, MIGA2, DIS3L, SZRD1, ARPC2, RPL13A, ZNF106, PIK3R2, PARN, SMIM7, LENG1, CDHR1, DCAF5, CCNF, OR1E2, CPT1B, AJM1, ZDHHC7, ABHD17A,
RPL22L1, PIK3CA, HSD11B1L, IP6K2, ATP8A2, UBE2T, RHBDL3, AMBRA1, NSRP1, PRODH2, SNAP29, ZNF174, FBXL16, OSBP, SERF2, UBE2S, EXO1, ERP44, BRMS1, H3C6, C19orf44, OR52W1, WRAP73, KCNG1, CDC25C,
KLF5, DNER, NUDCD2, HEATR6, HNRNPH3, ATP5PB, OPA1, STIP1, AMER2, CSNK1G1, CDH2, FAAP100, CCSAP, SOX10, EXOC2, CAMKK2, RAD1, RIDA, SLC39A10, DDX19B, MIB1, UBB, CD151, LPAR2, KLF16,
RBM4, TM9SF2, ACTR3, FAM222B, ZNF208, CHCHD5, DFFB, ZNF653, TXN2, CAPS, TRMT1, HSPB9, HES3, UQCC2, PRRC2C, PTK6, DNAJA1, ESPN, AVEN, NAGPA, MGAT1, CCDC137, IER3IP1, ZFR, KCNK4,
PTDSS1, EIF4E2, SLC15A3, VWA1, ELOF1, PTPRF, ZFP41, SCAF1, RHEB, RPL22, SLC25A28, LST1, PAK2, TPM4, ANKRD40, UTP6, CARD10, IZUMO4, VEGFB, ATP5MG, UBIAD1, IRS2, IREB2, ZBTB39, BRAT1,
CCDC106, PTAR1, ZDHHC16, ZNF835, DNMT1, SMARCD1, DNAJB1, PACS2, SLC27A5, ZBTB45, NEMF, PALB2, TIMM8B, GCSH, EHBP1L1, ADPGK, BTF3, SNRPB2, LIN54, NME2, LGALS3BP, BORCS8, MIIP, RPP25L, NSMCE4A,
TRAF2, DDN, MAIP1, RNF152, LRRC45, ME2, KRAS, FANCA, PPME1, CUL7, ESRRA, ARHGEF7, SPMAP1, H6PD, SENP1, MYLK2, KRTAP5-5, ITGAV, C11orf91, C1QTNF7, BRIP1, PXN, SMG8, TLCD1, NR0B2,
RBPJ, EXOC3L1, HAP1, SULT6B1, PTMA, TIE1, COG7, CKAP2, WASHC3, RALGPS1, TRIM61, ATP5F1A, LCE1E, CA7, TEX22, MTERF4, TRIM37, CENPP, IL34, FDX2, UBE2O, ALDH18A1, ADSS2, GALK1, RHOF,
E2F3, COX6A1, RANBP3, ADNP, ZNF287, TMED10, QRICH1, NIPAL2, TMEM278, LLPH, TRAPPC6A, ACSL3, ARMC6, PSMF1, FLII, GPR137C, CACNB1, CACNA1A, BICD2, TRIT1, SPTSSA, HPCA, DTD2, GTF2H2, HDDC3,
GPC1, MMP25, SLC25A37, NPTX1, EAPP, CTNNA1, TULP1, RNF38, RBM34, PTCD1, JAKMIP3, ANKRD54, MSRB1, RNF26, BICDL2, CLUH, KNTC1, PCMTD2, CD7, HES7, ZSWIM1, RIF1, CTU1, KEAP1, PIAS4,
ADAT3, PPP6R3, NFIB, USE1, SLC29A2, USP15, NT5C
